Organism: Canis lupus familiaris
Source: Gene Ontology annotations
Aspect: cellular component
Evidence codes: IBA biological aspect of ancestor; IEA electronic annotation

Genes annotated directly (1):
- RASSF9 (Ras association domain family member 9): is active in, IBA | located in, IEA

Further genes annotated to more specific terms (15):
AFTPH AP1G2 AP1M2 AP1S1 AP1S2 AP4B1 CLBA1 CLTA CLTB CLTC CLTCL1 LOC119868747 PHLPP2 SLC18A3 SYNRG

GO term: trans-Golgi network transport vesicle membrane
The lipid bilayer surrounding a vesicle transporting substances between the trans-Golgi network and other parts of the cell.
Identifier: GO:0012510
Synonyms: TGN transport vesicle membrane; trans-Golgi network constitutive secretory pathway transport vesicle membrane
Parent terms: is a transport vesicle membrane; is a Golgi-associated vesicle membrane; is a clathrin-coated vesicle membrane; part of trans-Golgi network transport vesicle
Child terms with annotated genes: clathrin coat of trans-Golgi network vesicle (14); cytoplasmic side of trans-Golgi network transport vesicle membrane (1)
